hsa-miR-4457
Homo sapiens, Harmonizome dataset TargetScan Predicted Nonconserved microRNA Targets

Link: http://www.targetscan.org/cgi-bin/targetscan/vert_70/targetscan.cgi?mirg=hsa-miR-4457
Set type: microRNA
Association: target gene-microRNA associations predicted using nonconserved miRNA seed sequences
Measurement: association by computational motif search

Genes (442):
LIN7C, ACSF2, TRAPPC2, NYAP2, PATZ1, SVEP1, KRTAP9-9, VTI1B, DRC8, LIPH, C3orf80, METTL21A, KLF10, ADCY10, DNAAF4, IL5RA, TEX36, CLEC4D, ZNF283, MOAP1, SPECC1, COMMD8, RNF170, PACRG, NHS,
SEPSECS, USP35, EPB41L4A, ZC3HAV1, CLSTN2, DQX1, RAD51AP1, GIMAP4, CXCL12, SMIM8, MAD1L1, PIH1D2, RASSF2, ARGLU1, CASS4, CEP128, CASP10, APOL4, GBP4, ANKRD27, PRELP, CDON, MRGPRX2, FA2H, CMKLR2,
KBTBD8, PYCR2, CACNG3, OGA, SERINC5, WDR41, PYGB, PGM3, MFSD6, LY75, CGGBP1, LTB4R, MRPL43, UBE2D2, ATP6V0A2, HIGD1A, FMO2, AKNA, METTL1, NPC1L1, TRIP13, RNASE3, CYP2S1, ZNF841, VXN,
ZIC2, ILDR2, NUBPL, FADD, USP1, C8orf34, SPRYD4, NEU1, MAOA, CCDC25, XK, NDUFC2, TP53RK, TRAF3, EHBP1, RNASE2, RBM48, POLR2J3, BLOC1S2, SPAG9, BEND7, FBXL14, ENOPH1, LCE2A, PADI3,
WDR89, PABIR3, CES4A, ADO, NLRP9, ANKRD13C, C4orf33, SGSM3, SYT4, CBL, ZNF93, FAM185A, IKBKG, AFMID, FAM124B, SLC30A9, MUS81, C12orf76, YJU2B, MTMR6, SF3B1, GIMAP8, TRIM36, MKRN2, RAB3IP,
AKAP9, MAT2A, TMEM18, CDC14B, CD8B, DISC1, BCOR, ACER3, RAB26, UROC1, TNFRSF10C, RNASE7, ADNP, FGF9, GLB1L3, AREL1, MASTL, UPK3BL1, TTC21B, PCTP, ADAR, HNMT, MTMR2, CCDC9B, DPYD,
RFTN1, ZNF778, MAGEB4, ENPP4, SUGP2, GRP, MAGED4, STAG3L1, SPAG16, C17orf75, RASL10A, PTCH1, PIK3C2B, PPID, BAZ2A, ELOVL4, DNAI4, ADGRA1, TIPRL, PDCL3, MAGED4B, CCDC59, XRCC5, ZNF490, KLHL42,
ARRDC2, EEIG2, PLP1, TREML4, RAPGEF6, PSPH, SUMF1, PDK3, DHX38, PHC1, ZNF793, DEPTOR, PROS1, TMEM213, MBLAC2, RAX, HOXA5, TFPI, MAP7D2, ZNF75D, TOM1L2, LCMT2, NEDD9, TMEM138, DEFA5,
EEF1AKMT2, NFATC3, PSEN1, MTFMT, PXT1, BAK1, MGAT3, SPTLC1, ZNF646, SYNJ2BP-COX16, CNTF, UAP1L1, DCLK1, ZNF544, COL8A2, MTMR4, TTI1, PCDH11X, MROH6, CTBS, NADK2, COX16, IKBKE, ARSB, RNF39,
IKZF4, NPR3, LIMS1, SPEF2, UGDH, PAX3, GOLGA8B, PPP1CB, ATP6V1G2, KIF11, PRTFDC1, HGF, SEL1L, CDH18, FBLN7, PCDH11Y, HOMER2, MGAT4A, SFTPB, NKAPD1, NRG1, PRSS16, RABIF, NR3C1, NAAA,
ABCB10, COTL1, GABRE, ZNF816-ZNF321P, ABI2, ZNF577, UBXN1, MMS22L, TRPA1, HMGXB4, ANKRD13C-DT, OR13A1, HIVEP1, PKP1, TRIM29, MMRN2, TGM4, IQCK, LEPR, FGD5, SYNPO2, CUL4A, RRAS2, NAT2, SCG3,
FCRLB, TRPM8, SEC23IP, CPNE3, OSBPL6, UBE4B, RRP15, GTF3C1, CLEC11A, CSGALNACT1, TRIM49C, CTAGE1, MCPH1, CYSLTR2, TMEM200A, BDP1, CEP44, PGM2L1, ACVR2A, TRIM49, SLC4A1AP, SGCD, SNX5, VPS26B, MYLK3,
GTF2E1, SPATA33, GPALPP1, OR7D2, RNGTT, ZNF676, PTPRR, INHBA, ARID5B, TMEM154, KDM5B, DHRS7B, WSB1, SLC19A2, TGIF2LY, SKP1, POLR2J2, CRISP3, TKTL2, GFM1, USP36, CNNM3, SS18, ZDHHC20, ISM1,
OTUB2, ENTPD7, TVP23C, RP2, BOD1, ADSS1, ANKRD26, TIMM10B, AGT, PNLIPRP3, PKNOX1, PPP1R15B, C19orf48P, SIM2, SMC5, USP7, SNRPB, TRIM34, PDE1A, CTDSPL2, WSCD2, TRIM6-TRIM34, PRKAR1B, SYTL5, NAP1L3,
R3HDM1, SELENOH, MAST3, TMEM167A, SLC15A5, ARL6IP1, GCM2, KLF6, TMEM179B, CRIPTO, RAB39B, RUFY2, NAP1L2, KIAA1143, STARD13, SLCO4C1, TXNDC5, TIMM22, PRLHR, PNMA5, RPL27A, NF1, NETO1, SUFU, SLC46A3,
EPM2AIP1, VMP1, SORCS3, IFT57, NANOG, ADGRE5, UGT3A1, FOSB, TXNRD1, FMO5, RFT1, MAN1A1, ATF7IP, NTRK3, SCRN1, PNPO, COG6, ACKR5, SNAP23, SPSB4, AGA, NIBAN2, SLC16A1, POFUT3, ITIH1,
TEC, KANSL3, UBXN7, CLDN16, RBM25, PSAT1, CD38, ZC3H12D, OLR1, HSPA2, DNAH14, ADRA2B, ELP5, PEF1, KCTD16, LYZ, YWHAB, NRIP1, ZNF132, SPTBN1, MAGEC2, SLU7, KRTAP4-6, WSB2, EP400,
TIMM8A, TBC1D22A, UBE2C, SNAP29, WARS2, GPR179, MYCN, KLF11, PDCD7, ABCC5, PNMA8A, SFPQ, CNOT7, FBXL2, FGF12, OPN3, ARMC1
